Organism: Homo sapiens
Source: Harmonizome dataset Pathway Commons Protein-Protein Interactions
Set type: interacting protein
Association: protein-protein associations from low-throughput or high-throughput protein-protein interaction data
Measurement: association by data aggregation

Genes (198):
ACTB, ALYREF, ANP32E, ANXA1, ANXA2, ASF1A, BRCA2, C19orf53, CAMSAP3, CCNB1, CDK1, CDK10, CDK12, CDK2, CDKL5, CDKN1A, CENPV, CIRBP, CNBP, CREBBP, CSNK2A1, CSNK2A2, DDB1, DDB2, DDX1,
DDX18, DDX24, DDX5, DNAJC9, DUS3L, EEF1A1, EEF1A2, EEF1B2, EIF3H, EIF4H, EP300, ESR1, EWSR1, FBL, FBXO2, FBXO27, FUS, G3BP1, G3BP2, GTF2I, H1-0, H1-10, H1-2, H1-5, H2AC13,
H2BW2, H3-4, H4C6, HMGB1, HMGB2, HMGB3, HNRNPA0, HNRNPA2B1, HNRNPAB, HNRNPC, HNRNPD, HNRNPU, HP1BP3, HSP90AA1, HSP90AB1, HSPA8, HSPA9, IGF2BP1, IGF2BP3, IL25, KLF16, KPNB1, LIG3, LIN28B, LYZ,
MAP4, MARCKS, MARK2, MAZ, MCM2, MCM3, METTL17, MPG, MRPS2, MRPS23, MRPS9, MSH2, MSH3, MYO7A, NOP9, NUCLEOLIN, NXF1, ORC1, PABPC3, PABPN1, PARP1, PCNA, PEG10, PES1, PHB1,
PKM, POLD1, POLG2, POLR1C, POLR2E, POLR3A, POLR3C, POLR3D, POLRMT, PRKACA, PRKCA, PRKCH, PRKDC, PRPF4, PSMD9, PSME2, PTPN4, RBM3, RBM39, RBMX, RECQL, RFC1, RFC2, RFC3, RFC4,
RNASEH1, RNF8, RNMT, RPA1, RPA2, RPA3, RPL17, RPL19, RPL22, RPL23, RPL23A, RPL24, RPL26, RPL26L1, RPL31, RPL35, RPL38, RPL8, RPLP1, RPS10, RPS11, RPS14, RPS15A, RPS23, RPS24,
RPS29, RPS3, RPS4X, RPS4Y1, RPS6, RPS7, RPS8, RPS9, SET, SFPQ, SLC25A4, SLC25A6, SMC1A, SPATS2L, SRP14, SRP9, SRSF2, SRSF3, SRSF5, SRSF6, SRSF7, SSBP1, SSRP1, SUB1, TFAM,
THRAP3, TMEM214, TOP1, TTPA, TUBA1C, TUBB4B, UBA1, UBB, UBC, UHRF1, USP10, USP19, VIM, WNT9B, XRCC1, XRCC5, XRCC6, XRN2, YBX1, YBX3, YWHAZ, ZC2HC1A, ZNF787

Gene list: MGMT
O-6-methylguanine-DNA methyltransferase.  (NCBI Entrez Gene Database, 4255)
Link: http://www.ncbi.nlm.nih.gov/gene/4255
